Set: ribonuclease P activity
Species: Homo sapiens
Database: Harmonizome dataset GO Molecular Function Annotations 2025
Description: Catalysis of the endonucleolytic cleavage of RNA, removing 5' extra nucleotides from tRNA precursor. (Gene Ontology, GO_0004526)
Link: http://amigo.geneontology.org/amigo/term/GO:0004526
Set type: molecular function
Association: gene-molecular function associations from curated gene annotations
Measurement: association by literature curation

Genes (11):
POP7, PRORP, RPP30, RPP38, RPP21, RPP40, RPP14, PYDC1, NLRP2B, POP5, RPP25
